Organism: Homo sapiens
Source: Rat Genome Database disease ontology annotations
Evidence codes: EXP inferred from experiment; IAGP association of genotype and phenotype

Genes annotated directly (1):
- CYP2R1 (cytochrome P450 family 2 subfamily R member 1): EXP from CTD; IAGP from OMIM; IAGP from ClinVar PMID:22855339

Disease: vitamin D-dependent rickets type 1B
A vitamin D-dependent rickets that is characterized by abnormally low levels of calcitriol and that has material basis in homozygous, compound heterozygous, or heterozygous mutation in the CYP2R1 gene on chromosome 11p15.
Identifier: DOID:0080887
Synonyms: CYP2R1-RELATED CONDITION; pseudovitamin D3 deficiency rickets due to 25-hydroxylase deficiency; selective 25-hydroxyvitamin D3 deficiency; VDDR1B; vitamin D hydroxylation-deficient rickets, type 1B
Parent terms: is a autosomal recessive disease; is a vitamin D-dependent rickets
